Organism: Homo sapiens
Source: DisGeNET, curated associations
Class: Neoplastic Process

Associated genes (4):
- TP53 (tumor protein p53): score 0.50; CTD; 1 papers
- APC (APC regulator of Wnt signaling pathway): score 0.31; CGI; 0 papers
- BAP1 (BRCA1 associated deubiquitinase 1): score 0.31; CTD; 1 papers
- MLH1 (mutL homolog 1): score 0.30; CGI; 0 papers

Disease: Central Nervous System Neoplasms
UMLS: C0085136
